# negative regulation of alpha-beta T cell activation

Organism: Xenopus tropicalis
Source: Gene Ontology annotations
Aspect: biological process
Evidence codes: IBA biological aspect of ancestor

Any process that stops, prevents, or reduces the frequency, rate or extent of alpha-beta T cell activation.

Genes annotated directly (1):
- vsir (V-set immunoregulatory receptor): involved in, IBA

Further genes annotated to more specific terms (5):
- LOC105945375
- lgals9b (galectin 9B)
- tnfrsf14 (TNF receptor superfamily member 14)
- lgals9 (galectin 9)
- lgals9c (lectin, galactoside-binding, soluble, 9C)

Identifier: GO:0046636
Synonyms: down regulation of alpha-beta T cell activation; down-regulation of alpha-beta T cell activation; downregulation of alpha-beta T cell activation; negative regulation of alpha-beta T lymphocyte activation; negative regulation of alpha-beta T-cell activation; negative regulation of alpha-beta T-lymphocyte activation
Parent terms: is a regulation of alpha-beta T cell activation; is a negative regulation of T cell activation
Regulates: negatively regulates alpha-beta T cell activation
Child terms with annotated genes: negative regulation of alpha-beta T cell proliferation (5); negative regulation of CD4-positive, alpha-beta T cell activation (4)
